Organism: Rattus norvegicus
Source: Gene Ontology annotations
Aspect: molecular function
Evidence codes: ISO sequence orthology

Genes annotated directly (2):
- Gcg (glucagon): enables, ISO
- Gip: enables, ISO

GO term: gastric inhibitory polypeptide receptor binding
Binding to a gastric inhibitory polypeptide receptor.
Identifier: GO:0031767
Parent terms: is a G protein-coupled receptor binding
